Lamc1
Mus musculus, miEAA, NPInter mature

microRNAs (10):
mmu-miR-153-3p, mmu-miR-1970, mmu-miR-1971, mmu-miR-1981-5p, mmu-miR-216a-5p, mmu-miR-448-3p, mmu-miR-6240, mmu-miR-690, mmu-miR-709, mmu-miR-9-3p
